Organism: Homo sapiens
Source: Enrichr library Rare Diseases AutoRIF Gene Lists
Set type: genes associated with a disease
Resource: https://amp.pharm.mssm.edu/geneshot/

Genes (290):
CASP8, INHA, MMUT, PURA, CHI3L1, TLR1, MUSK, STAT1, FOXQ1, CYBB, IL17RA, LGALS3, IFNG, C2, ACR, CFI, PLA2G4A, SPP1, TLR9, IFNB1, SRM, C6, TRPM2, CD40, GALE,
HP, ICAM1, CDS2, CCL2, CLPB, DR1, CLC, BCL3, FOXI1, HIF1A, FTL, DTD1, CBS, CCL5, HARS1, S100A9, BID, FOS, NFKB1, STAT3, DUSP1, HMGB1, GAL, THY1, MTOR,
MAL, CR1, PGM5, MAK, MERTK, BTC, POLE, IRF8, DUOX1, UST, CREB1, EPS15, LARS1, TLR3, MSN, SACS, GADD45B, PTEN, RCAN1, KIN, INVS, CD80, CAPS, CD4, PTGS1,
TLR5, CDK2, KARS1, TF, APCS, TIRAP, NFKB2, PML, VWA1, IL21, HSF1, IL17A, MYD88, CBLIF, RARA, DCC, DST, IL6, CFLAR, GPI, IFNAR1, CST9, XIAP, CEBPA, NLRP3,
TTPA, SLC11A1, GLA, GBP1, BAX, CGAS, IL12B, CHIA, CX3CL1, CTSB, SYK, CD14, F8, MBP, CCR7, C3, ITCH, SLC7A5, SOS2, FCGR2B, SDHA, PRKN, CRP, IL1A, TPR,
BIRC3, AGPS, DDT, SQSTM1, KY, TOP2A, LUM, MLN, SP4, NTM, HDC, DUOX2, CIC, LAMP1, NBR1, FOXD3, TNFSF11, TFAP2A, CD63, NSF, DHPS, POMC, SOCS3, PARVA, COIL,
IL10, TNFRSF10C, LBP, AIM2, CD28, CCL4, PTGS2, CXCL2, EPCAM, IRF3, INPP5D, GAST, TNR, TRAF6, BAD, PSME2, CASP3, CFP, GBP2, CXCL1, CD19, BTK, FOXF2, TYRO3, EEA1,
FOXA2, MAF, CASP2, NEB, TBX21, KIT, APC, IL18, PYCARD, POR, FOXD1, MARCO, ITK, APRT, PIGR, CAST, CTNS, TST, LYN, ARNT, IL17C, FOXA1, OGN, TNFAIP6, CASP1,
OMP, GRB2, NFKBIA, LTA, TNFSF10, SARS1, ALOX5, HAND1, PREP, C7, GCH1, IL15, IL1B, NMS, CSK, CD34, TG, TRAF3, TANK, FAS, ATG5, CCR2, AKT1, PIM2, LYPLA1,
GBP5, TNFRSF10D, ACE, SLC1A5, TDH, PLG, PAM, IRF1, RELA, GZMB, CD86, SOD2, NLRC5, MSRA, IL2, NLRP12, BCR, PCNA, MBL2, IKBKB, DDIT3, PROCR, MPL, TNF, MR1,
BOLL, TFAP2C, STS, CXCL8, PALM, FOXP3, NODAL, STAT6, ERN1, SPR, TLR4, TLR2, F2, ABO, BECN1, CX3CR1, NOS2, CD69, STAR, CSF3R, JAK3, AXL, XBP1, TNFAIP3, TLR6,
BCL2A1, LAT, SECTM1, GSK3B, CD27, MIP, AMT, REN, NUCLEOLIN, HLA-DRB1, CLPP, RAN, GAPDH, PFKFB3, BOK

Gene set: Tularemia
